GO term: regulation of ribonuclease activity
Species: Macaca mulatta
Database: Gene Ontology annotations
Description: Any process that modulates the rate, frequency, or extent of ribonuclease activity, catalysis of the hydrolysis of phosphodiester bonds in chains of RNA.
Identifier: GO:0060700
Parent terms: is a regulation of catalytic activity; is a regulation of RNA metabolic process
Aspect: biological process
Evidence codes: ISS sequence or structural similarity

Genes annotated directly (1):
- OAS1 (2'-5'-oligoadenylate synthetase 1): involved in, ISS
